Organism: Sus scrofa
Source: Gene Ontology annotations
Aspect: biological process
Evidence codes: IEA electronic annotation

Genes annotated directly: involved in, IEA (5):
- FAT2 (FAT atypical cadherin 2)
- NANOS1 (nanos C2HC-type zinc finger 1)
- PKN2 (protein kinase N2)
- PKN3 (protein kinase N3)
- SMAD4 (SMAD family member 4)

Further genes annotated to more specific terms (6):
- KIT (KIT proto-oncogene, receptor tyrosine kinase)
- KRT2 (keratin 2)
- KANK2 (KN motif and ankyrin repeat domains 2)
- TESK1 (testis associated actin remodelling kinase 1)
- KANK1 (KN motif and ankyrin repeat domains 1)
- FERMT1 (FERM domain containing kindlin 1)

GO term: epithelial cell migration
The orderly movement of an epithelial cell from one site to another, often during the development of a multicellular organism.
Identifier: GO:0010631
Parent terms: is a ameboidal-type cell migration; part of epithelium migration
Child terms with annotated genes: keratinocyte migration (2); podocyte cell migration (3); melanocyte migration (1)
